Organism: Aspergillus nidulans FGSC A4
Source: Gene Ontology annotations
Aspect: molecular function
Evidence codes: IBA biological aspect of ancestor; IEA electronic annotation

Genes annotated directly (2):
- ANIA_00356 (uncharacterized protein): enables, IBA; IEA
- ANIA_10218: enables, IBA; IEA

GO term: gamma-glutamylcyclotransferase activity
Catalysis of the reaction: (5-L-glutamyl)-L-amino acid = 5-oxoproline + L-amino acid.
Identifier: GO:0003839
Synonyms: (5-L-glutamyl)-L-amino-acid 5-glutamyltransferase (cyclizing); gamma-glutamyl-amino acid cyclotransferase activity; gamma-L-glutamylcyclotransferase activity; L-glutamic cyclase activity
Parent terms: is a amidine-lyase activity
